Set: ARF5
Species: Homo sapiens
Database: Enrichr library BioPlex 2017
Set type: proteins that physically interact with the named protein or belong to its complex
Resource: http://bioplex.hms.harvard.edu/

Genes (17):
- A4GNT (alpha-1,4-N-acetylglucosaminyltransferase)
- ALPI (alkaline phosphatase, intestinal)
- APLNR (apelin receptor)
- ARL4C (ARF like GTPase 4C)
- CDH13 (cadherin 13)
- FAS (Fas cell surface death receptor)
- GINM1 (glycosylated integral membrane protein 1)
- GRPR (gastrin releasing peptide receptor)
- IL20RA (interleukin 20 receptor subunit alpha)
- KLK8 (kallikrein related peptidase 8)
- NT5E (5'-nucleotidase ecto)
- PLPPR2 (phospholipid phosphatase related 2)
- RHOBTB3 (Rho related BTB domain containing 3)
- SLC15A1 (solute carrier family 15 member 1)
- SLC18A1 (solute carrier family 18 member A1)
- SNRNP27 (small nuclear ribonucleoprotein U4/U6.U5 subunit 27)
- SRPRB (SRP receptor subunit beta)
